Peptidase M10A
Homo sapiens, Harmonizome dataset InterPro Predicted Protein Domain Annotations

Link: https://www.ebi.ac.uk/interpro/entry/IPR021190
Set type: protein domain
Association: protein-protein domain associations by sequence similarity to domain signatures
Measurement: association by computational motif search

Genes (23):
- MMP1 (matrix metallopeptidase 1)
- MMP10 (matrix metallopeptidase 10)
- MMP11 (matrix metallopeptidase 11)
- MMP12 (matrix metallopeptidase 12)
- MMP13 (matrix metallopeptidase 13)
- MMP14 (matrix metallopeptidase 14)
- MMP15 (matrix metallopeptidase 15)
- MMP16 (matrix metallopeptidase 16)
- MMP17 (matrix metallopeptidase 17)
- MMP19 (matrix metallopeptidase 19)
- MMP2 (matrix metallopeptidase 2)
- MMP20 (matrix metallopeptidase 20)
- MMP21 (matrix metallopeptidase 21)
- MMP23B (matrix metallopeptidase 23B)
- MMP24 (matrix metallopeptidase 24)
- MMP25 (matrix metallopeptidase 25)
- MMP26 (matrix metallopeptidase 26)
- MMP27 (matrix metallopeptidase 27)
- MMP28 (matrix metallopeptidase 28)
- MMP3 (matrix metallopeptidase 3)
- MMP7 (matrix metallopeptidase 7)
- MMP8 (matrix metallopeptidase 8)
- MMP9 (matrix metallopeptidase 9)
